Organism: Gallus gallus
Source: Gene Ontology annotations
Aspect: biological process
Evidence codes: IEA electronic annotation

Genes annotated directly (1):
- GLB1 (galactosidase beta 1): involved in, IEA

GO term: keratan sulfate proteoglycan catabolic process
The chemical reactions and pathways resulting in the breakdown of keratan sulfate proteoglycans, which consist of a core protein linked to a keratan sulfate glycosaminoglycan. The keratan sulfate chain is composed of the repeating disaccharide unit beta-(1,4)-N-acetyl-D-glucosamine-beta-(1,3)-galactose, both of which can be sulfated.
Identifier: GO:0042340
Synonyms: keratan sulfate breakdown; keratan sulfate catabolism; keratan sulfate degradation; keratan sulphate catabolic process; keratan sulphate catabolism
Parent terms: is a proteoglycan catabolic process; is a keratan sulfate proteoglycan metabolic process
